Organism: Homo sapiens
Source: Harmonizome dataset Pathway Commons Protein-Protein Interactions
Set type: interacting protein
Association: protein-protein associations from low-throughput or high-throughput protein-protein interaction data
Measurement: association by data aggregation

Genes (691):
PACSIN2, GOLIM4, PLS1, NCSTN, CASK, VPS51, ANKFY1, STAT3, AP1G1, ERGIC2, RAB7A, VTI1A, ATG7, LIN7C, ANXA6, PITPNM1, DCTN2, MAD2L1, DYNC1LI2, FLOT1, PLEKHG3, TBC1D17, EIF2B5, SNX9, GALC,
SYNJ2BP, PKN2, CHMP1A, CLASP2, EXOC4, AP3S1, SNX6, TRIM28, PLEKHA2, PITPNA, ZWILCH, RHOF, BLOC1S1, VAC14, DGKK, ASPSCR1, TTC19, AGK, GNAI3, MOB1B, KIF4A, CADPS2, IRF9, AHNAK, STXBP2,
PRAF2, FLNB, IQGAP1, GADD45GIP1, MAPK8IP3, VAMP7, KLC4, SMC2, VPS16, EIF2D, SNX14, ATP6V1D, EXOC5, BIN1, WASL, CTNND1, ATP6V1G1, ERGIC1, IQGAP3, VPS36, RAB13, MVP, CFL1, APPL2, AP1M2,
ATP6V1H, GNAS, PITPNB, SEC61G, NUDC, GSK3B, PTK2, PLEK2, EPS8, EPHB2, SYK, CTNNB1, ARL6IP1, SNX3, PRKCD, SEPTIN11, ILKAP, SACM1L, LAMTOR3, KHDRBS1, CHMP2A, DUSP3, PLEC, TRIM24, CPNE1,
GTPBP1, ATM, COPG1, SNAP29, STEAP3, NUP50, AP2A1, SH3BP1, SMC1A, VRK1, MAPKAPK3, ZW10, RAB21, COG3, PDCD6IP, RHOT1, SNX2, EPS8L3, APP, BCAP29, TGFBRAP1, ARF1, RAB19, LRP10, RAB25,
OSBPL3, PHLDA3, BET1, LANCL1, VPS33B, KIFC1, CSNK2A2, SEL1L, VASP, CIB1, ATP6V1B2, PCTP, PPL, DOCK6, TNFAIP8, ERLIN1, TELO2, STAT5A, STX3, GOSR1, VPS39, NEK9, PPP4R3A, VAV2, RHOA,
STARD10, RAB1B, HIP1, MAPK13, RAB17, USH1C, KIF20B, PPP1R7, RPS6KA5, EHD1, DYNC1LI1, CHEK1, CHD3, PPP1R9B, CHMP6, VAMP3, SEC31A, PPM1A, EPHA2, SEPTIN7, SCP2, SNAPIN, ARL8B, PTK2B, KIF1A,
ARHGEF10L, PTP4A1, FIG4, VPS29, ITPK1, SNX5, ARF6, TP53BP2, CDK4, PLEKHA5, DOCK1, NSMCE3, KIF2A, WASHC4, PRKAB1, ANXA3, RBX1, SNTB2, WDFY3, STX12, ADAM10, ARAP3, RABEP1, EPS8L2, RAB23,
MAPKAPK2, YIF1A, PLEKHA1, USO1, ATP6V1E1, RABL2A, RUFY1, SCAMP4, DYNC1I2, FNBP1L, ARFRP1, MAP1S, SNX7, VPS26A, FGD4, SDF4, SNX27, TLN2, RTN3, STARD5, ROCK1, TPX2, STAMBPL1, RAB35, HLA-C,
MAPK8, CDK5, RHOT2, PPP5C, BCCIP, SCFD1, SEC61A1, MTOR, SFT2D2, ZFPL1, SNX4, STOML2, GLYR1, SFT2D3, ANKRD11, ARL5A, CTSA, PPP1CA, CISD2, ATP6V1C1, VPS37B, HSPA1B, GPRC5A, VPS4A, RAP1A,
RPS6KA1, VPS33A, OXSR1, NAAA, VIPAS39, PLA2G4A, DOCK5, RIN1, PDCD4, RAC1, TMED1, RAB43, MYO6, STK39, SELENBP1, YKT6, PRKDC, RAP1GDS1, RAB33B, TRAPPC5, SNF8, BNIP1, RIMS1, RAB5A, ASAH1,
PMF1, PLEKHF2, HAUS1, LSG1, CACYBP, CHD4, RSF1, EXOC7, MAPK1, PDCD6, NEU1, EXOC1, TRRAP, PDS5B, CSNK1A1, AP3B1, USE1, RPS6KA3, EHD4, GRB2, MYOF, RAB2A, BAIAP2, IPCEF1, EIF2B1,
EPB41L5, VPS28, RAB1A, RHEB, SEPTIN9, FERMT1, ERLIN2, VAPB, STX18, OSBP, ANXA2, CAB39, TBC1D10B, SCYL1, SEC61B, AIDA, CLN5, GNB1, TBC1D9B, KIF5B, ARAF, STK38, USP9X, LAMP1, RRAS2,
PIK3R1, MAPRE1, SNAP23, SHD, STAT6, RANGAP1, MARK2, VPS4B, PPT1, SNPH, CDC5L, RASL11A, TTI1, CUX1, EGFR, ARCN1, RANBP17, TAP1, ULK3, KIF11, SEPTIN10, PTPN1, ABR, CDC42SE2, TBC1D1,
ATP6V0C, DGKQ, NEDD1, DNM1L, COPE, COG5, PPP1CB, CHP1, HOOK1, SCAMP1, CDC42BPB, ELMO3, LMO7, EPB41L2, ANAPC7, GOLGA7, ATR, EXOC3, NAGLU, STAT5B, HIP1R, BLOC1S5, FRMPD3, RIC8A, WDFY1,
SYNE2, CCDC50, CDC23, GAA, TXLNG, DNMBP, SMC3, TBC1D15, BLOC1S2, RAB14, CLTA, SCARB2, KNTC1, RAB9A, CKAP5, ANXA4, STAT1, JAK1, NIBAN2, ARL2, REPS1, PIK3R4, FLII, DNM2, SGK3,
PIN1, PHB1, AP2B1, GRTP1, XPOT, CCND1, ILK, OSBPL10, AP2A2, PDS5A, RALB, GIGYF2, GNA11, ACSF2, WASHC5, ARL15, WLS, COMMD3, NSF, BAZ1B, PRKAR2A, SNX12, XPO7, ARHGAP8, CANX,
NAPA, USP8, GOLPH3, SCAMP3, EXOC2, ARAP1, TFRC, ATP6V0D1, CLTC, RSU1, STX5, DCTN3, WASHC2A, DTNBP1, PTPN6, SEPTIN8, ADRM1, IST1, BAZ1A, MAPK3, CDIPT, ERGIC3, EIF2B3, TUBGCP2, ATP6V1A,
GBA1, CNN2, ANXA1, AKT1S1, TJP2, STX16, SPC25, HAUS3, STAM, OSBPL8, SCAMP2, PLEKHA7, COPZ1, TAP2, PHB2, SPECC1L, MVB12A, ARL1, ERBIN, RAPGEF4, AP3M1, LGR5, COG4, SH3GLB2, SEPTIN2,
COPB1, HAX1, SLC30A9, STARD7, CHMP5, PCYOX1, MOSPD2, RABAC1, SLC25A33, PPP2R2A, SCFD2, ANXA11, EIF2B4, GNAQ, VPS18, VPS25, TLN1, ATG5, CALR, RINT1, MON2, SAR1A, COPB2, TSG101, BCAP31,
RAB20, RABL6, HCFC1, PRKAG1, PLA2G4B, UHRF1, GM2A, NF2, MAP2K4, ATG3, LRCH4, VPS45, ACAP2, STX7, UBC, RAB10, MYO7B, FGD3, RAB5B, MAPK14, VPS11, ACTN4, PDZD8, ARFGEF2, ANXA5,
ARHGEF1, RAB6A, PGAM5, RAB3GAP1, VPS35, MAPK7, RMND1, EXOC6, ARHGAP35, IQGAP2, MYH9, URGCP, RIF1, RRAS, GDI2, HOOK2, ECSIT, HGS, SPTBN1, ANXA7, NRAS, TM9SF1, PPP2R1B, CDK11A, SH3GLB1,
STAG1, RAN, PSAP, PIK3C2B, ARHGEF26, TMED10, TOM1, LYN, TEC, MAP2K3, LGMN, SH2D3A, ARFGEF1, DYNLL1, GOPC, CDC42BPG, RABL3, GRIPAP1, BLOC1S4, RAB8A, CLCN7, ZWINT, VPS52, DYNC1H1, KLC1,
SWAP70, VAMP8, WASH2P, GAPVD1, EXOC8, LEMD3, ARHGAP18, RACK1, BLOC1S6, MCM2, RAB11B, SIGMAR1, RAB18, CDK1, NRBP1, PLIN3, WASF2, STX4, GBF1, ZFYVE1, AP1S1, ERBB3, PLEKHH1, PHLDA2, ARHGEF2,
SHB, ABI1, GOLPH3L, SNX1, DIDO1, CSNK1D, HTT, PICK1, RHOG, NF1, TAOK3, ARF4, RAB5C, PSEN1, RPS6KA4, DYNLRB1, COXFA4L2, SNX15, TSC1, CDC42, SMC4, RB1, TAGLN2, SMAD2, TNK1,
TRAPPC4, GOSR2, CENPV, RANBP1, PPP2CA, HNF4A, TAOK1, LRBA, CPLX1, SNX17, TRAPPC3, SNX13, EXPH5, RAP2B, SKP1, PRKAA1, VAPA, SH3GL2, ARHGAP1, VTA1, AP3D1, UCHL3, NKIRAS2, KLC2, STXBP3,
DOP1B, HLA-B, RAB3GAP2, NEK6, NAPG, SEC22B, TJP1, DIAPH1, ACOT11, GNAI2, NEDD4, PPM1B, XPO4, STX17, SNX8, PTPN9, ARL8A, CHMP1B, CALM1, SEPTIN14, RACGAP1, EIF2B2, CPNE3, CNPY3, NCAPG,
TBC1D4, CLPB, MAP2K2, ARHGAP17, LAMP2, ATP6V1C2, GNAI1, AP2M1, UNC93B1, GOLT1B, OSBPL11, TXLNA, DST, SMAD4, SEC23A, RALA

Set: ANXA9
annexin A9. The annexins are a family of calcium-dependent phospholipid-binding proteins. Members of the annexin family contain 4 internal repeat domains, each of which includes a type II calcium-binding site. The calcium-binding sites are required for annexins to aggregate and cooperatively bind anionic phospholipids and extracellular matrix proteins. This gene encodes a divergent member of the annexin protein family in which all four homologous type II calcium-binding sites in the conserved tetrad core contain amino acid substitutions that ablate their function. However, structural analysis suggests that the conserved putative ion channel formed by the tetrad core is intact. [provided by RefSeq, Jul 2008] (NCBI Entrez Gene Database, 8416)
Link: http://www.ncbi.nlm.nih.gov/gene/8416
